Cell type: Regulatory T(Treg) cell, Stomach, Gastric Cancer
Species: Homo sapiens
Database: CellMarker 2.0
Cell Ontology: CL:0000815
Papers: Single-Cell Genomic Characterization Reveals the Cellular Reprogramming of the Gastric Tumor Microenvironment. Clinical cancer research : an official journal of the American Association for 2020 (PMID 32060101) | Immune Landscape of Gastric Carcinoma Tumor Microenvironment Identifies a Peritoneal Relapse Relevant Immune Signature. Frontiers in immunology 2021 (PMID 34054812) | The effects of TNF-α/TNFR2 in regulatory T cells on the microenvironment and progression of gastric cancer. International journal of cancer 2021 (PMID 34766338) | Single-cell RNA sequencing reveals a pro-invasive cancer-associated fibroblast subgroup associated with poor clinical outcomes in patients with gastric cancer. Theranostics 2022 (PMID 34976204)
Tissue: Stomach
Condition: Gastric Cancer

Marker genes (3):
- CCR6 (C-C motif chemokine receptor 6): experiment (PMID 34766338)
- FOXP3 (forkhead box P3): experiment (PMID 32060101, 34054812, 34976204)
- IL2RA (interleukin 2 receptor subunit alpha): experiment (PMID 32060101)
